Organism: Homo sapiens
Source: Harmonizome dataset GeneRIF Biological Term Annotations
Set type: biological term
Association: gene-biological term associations from literature-supported statements describing functions of genes
Measurement: association by literature curation

Genes (29):
- ADIPOQ (adiponectin, C1Q and collagen domain containing)
- ADRB1 (adrenoceptor beta 1)
- AHSG (alpha 2-HS glycoprotein)
- APOA4 (apolipoprotein A4)
- AQP7 (aquaporin 7)
- AQP9 (aquaporin 9)
- CEP19 (centrosomal protein 19)
- CYP2E1 (cytochrome P450 family 2 subfamily E member 1)
- FAAH (fatty acid amide hydrolase)
- FNDC5 (fibronectin type III domain containing 5)
- FTO (FTO alpha-ketoglutarate dependent dioxygenase)
- GCG (glucagon)
- GHR (growth hormone receptor)
- GLP1R (glucagon like peptide 1 receptor)
- IL6 (interleukin 6)
- INS (insulin)
- INSIG2 (insulin induced gene 2)
- LEP (leptin)
- MFN2 (mitofusin 2)
- MTPAP (mitochondrial poly(A) polymerase)
- PPARG (peroxisome proliferator activated receptor gamma)
- PRKAA1 (protein kinase AMP-activated catalytic subunit alpha 1)
- RETN (resistin)
- SCD (stearoyl-CoA desaturase)
- SERPINE1 (serpin family E member 1)
- STXBP3 (syntaxin binding protein 3)
- TGFB1 (transforming growth factor beta 1)
- TNF (tumor necrosis factor)
- UCP1 (uncoupling protein 1)

Set: morbid
